microRNA set: GO0042562 hormone binding
Species: Mus musculus
Database: miEAA, miRWalk GO mature

microRNAs (19):
- mmu-let-7b-5p
- mmu-miR-101a-3p
- mmu-miR-124-3p
- mmu-miR-126a-3p
- mmu-miR-142a-3p
- mmu-miR-149-5p
- mmu-miR-26a-5p
- mmu-miR-297a-5p
- mmu-miR-30e-5p
- mmu-miR-340-5p
- mmu-miR-34b-5p
- mmu-miR-362-5p
- mmu-miR-375-3p
- mmu-miR-425-5p
- mmu-miR-433-3p
- mmu-miR-503-5p
- mmu-miR-758-3p
- mmu-miR-9-5p
- mmu-miR-96-5p
